# A2780

Organism: Homo sapiens
Source: Harmonizome dataset Sanger Dependency Map Cancer Cell Line Proteomics
Set type: cell line
Association: gene-cell line associations by differential expression of genes across cell lines
Measurement: protein expression by mass spectrometry

Higher abundance (99):
MIR513A1, LENG8, REL, BMS1, LEMD3, HAX1, SRSF10, ELAVL1, HNRNPC, CTDSPL2, FSAF1, NUP98, HNRNPR, DDR2, ALDH1L2, NDUFS3, RBMX, HOXA10, MMP27, CXXC4, RCL1, ALDH1L1, NDUFAF3, HNRNPDL, TRIO,
CHAMP1, TIMM44, NUP35, DAG1, NUP54, PCK2, LONP1, HNRNPA1, NDUFS8, QSOX2, CBX8, ADPGK, SNRNP70, RNF2, MED29, NVL, ZMYND8, ITGAV, DNTTIP2, SLC27A1, PSIP1, IMP4, SLTM, PABPN1, TOMM20,
ARMC9, THSD7A, ECE1, TOMM22, SALL4, HSPA9, RPS19BP1, ADAR, SNRPD2, MRPS26, NOLC1, ALPK3, LIPA, HNRNPA0, FERMT2, SNRPA, UTP3, ORC6, STARD9, HNRNPL, SPRY4, NES, POGZ, P3H4, HNF1A,
GNPNAT1, SAFB, MPHOSPH8, ILF3, LAMB2, HMGA2, HNRNPM, PSAT1, UTP14A, AHCTF1, AMIGO2, DMD, MED11, ZNF146, WDR18, COG4, TOMM40, EXOC2, RSU1, UTP18, AKAP17A, COIL, GAR1, FBLL1

Lower abundance (97):
- ABI1 (abl interactor 1)
- ADCY9 (adenylate cyclase 9)
- AHNAK (AHNAK nucleoprotein)
- ANKH (ANKH inorganic pyrophosphate transport regulator)
- ANO10 (anoctamin 10)
- AP3M1 (adaptor related protein complex 3 subunit mu 1)
- ARHGAP12 (Rho GTPase activating protein 12)
- ARID1A (AT-rich interaction domain 1A)
- C9orf78 (chromosome 9 open reading frame 78)
- CACNA2D2 (calcium voltage-gated channel auxiliary subunit alpha2delta 2)
- CASKIN2 (CASK interacting protein 2)
- CASP8AP2 (caspase 8 associated protein 2)
- CD2AP (CD2 associated protein)
- CDCA2 (cell division cycle associated 2)
- CENPH (centromere protein H)
- CHMP7 (charged multivesicular body protein 7)
- CMTM4 (CKLF like MARVEL transmembrane domain containing 4)
- COL18A1 (collagen type XVIII alpha 1 chain)
- COMMD6 (COMM domain containing 6)
- CPNE1 (copine 1)
- CROCC (ciliary rootlet coiled-coil, rootletin)
- DCP1B (decapping mRNA 1B)
- DCUN1D1 (defective in cullin neddylation 1 domain containing 1)
- EMC3 (ER membrane protein complex subunit 3)
- ERCC4 (ERCC excision repair 4, endonuclease catalytic subunit)
- EZR (ezrin)
- FASTKD2 (FASTK mitochondrial RNA regulator 2)
- FLII (FLII actin remodeling protein)
- FMNL2 (formin like 2)
- GBF1 (golgi brefeldin A resistant guanine nucleotide exchange factor 1)
- GCC2 (GRIP and coiled-coil domain containing 2)
- GK (glycerol kinase)
- GNAI1 (G protein subunit alpha i1)
- GOLT1B (golgi transport 1B)
- GPATCH11 (G-patch domain containing 11)
- GYS2 (glycogen synthase 2)
- HAUS3 (HAUS augmin like complex subunit 3)
- HEXIM1 (HEXIM P-TEFb complex subunit 1)
- HSD17B12 (hydroxysteroid 17-beta dehydrogenase 12)
- KDM3B (lysine demethylase 3B)
- LOC100422168
- LOC105375484 (uncharacterized LOC105375484)
- LRRFIP1 (LRR binding FLII interacting protein 1)
- LYSMD2 (LysM domain containing 2)
- MAD1L1 (mitotic arrest deficient 1 like 1)
- MAP2K2 (mitogen-activated protein kinase kinase 2)
- MARCKS (myristoylated alanine rich protein kinase C substrate)
- MARK3 (microtubule affinity regulating kinase 3)
- MBOAT7 (membrane bound acylglycerophosphatidylinositol O-acyltransferase MBOAT7)
- MED19 (mediator complex subunit 19)
- MLXIPL (MLX interacting protein like)
- MOCS1 (molybdenum cofactor synthesis 1)
- MPI (mannose phosphate isomerase)
- MVP (major vault protein)
- MYH14 (myosin heavy chain 14)
- MYOF (myoferlin)
- NAGK (N-acetylglucosamine kinase)
- NFATC2IP (nuclear factor of activated T cells 2 interacting protein)
- NRM (nurim)
- NSRP1 (nuclear speckle splicing regulatory protein 1)
- NSUN5 (NOP2/Sun RNA methyltransferase 5)
- NUBP2 (NUBP iron-sulfur cluster assembly factor 2, cytosolic)
- NUMBL (NUMB like endocytic adaptor protein)
- PCMT1 (protein-L-isoaspartate (D-aspartate) O-methyltransferase)
- PDZD11 (PDZ domain containing 11)
- PHLDA2 (pleckstrin homology like domain family A member 2)
- PPP4C (protein phosphatase 4 catalytic subunit)
- PRNP (prion protein (Kanno blood group))
- PRPS2 (phosphoribosyl pyrophosphate synthetase 2)
- RAB14 (RAB14, member RAS oncogene family)
- RAPGEF2 (Rap guanine nucleotide exchange factor 2)
- RFX1 (regulatory factor X1)
- RNF138 (ring finger protein 138)
- RXRB (retinoid X receptor beta)
- SATB1 (SATB homeobox 1)
- SCAF8 (SR-related CTD associated factor 8)
- SFT2D3 (SFT2 domain containing 3)
- SLC19A1 (solute carrier family 19 member 1)
- SLC27A2 (solute carrier family 27 member 2)
- SMARCD2 (SWI/SNF related BAF chromatin remodeling complex subunit D2)
- SMYD5 (SMYD family member 5)
- SPAG5 (sperm associated antigen 5)
- STEAP3 (STEAP3 metalloreductase)
- STK4 (serine/threonine kinase 4)
- TACC1 (transforming acidic coiled-coil containing protein 1)
- TAGLN2 (transgelin 2)
- TAP2 (transporter 2, ATP binding cassette subfamily B member)
- TDP2 (tyrosyl-DNA phosphodiesterase 2)
- TK1 (thymidine kinase 1)
- TKFC (triokinase and FMN cyclase)
- TMEM245 (transmembrane protein 245)
- TOM1L1 (target of myb1 like 1 membrane trafficking protein)
- TRAJ9 (T cell receptor alpha joining 9)
- TUSC2 (tumor suppressor 2, mitochondrial calcium regulator)
- UTP4 (UTP4 small subunit processome component)
- VRK2 (VRK serine/threonine kinase 2)
- YIPF6 (Yip1 domain family member 6)

Link: https://cellmodelpassports.sanger.ac.uk/passports/SIDM00210
